histone H3 acetyltransferase activity
Caenorhabditis elegans, Gene Ontology annotations

Catalysis of the reaction: acetyl-CoA + histone H3 = CoA + acetyl-histone H3.

Identifier: GO:0010484
Synonyms: H3 histone acetylase activity; H3 histone acetyltransferase activity
Parent terms: is a histone acetyltransferase activity
Child terms with annotated genes: histone H3K9 acetyltransferase activity (1)
Aspect: molecular function
Evidence codes: IBA biological aspect of ancestor

Genes annotated directly (3):
- lsy-12 (Histone acetyltransferase lsy-12): enables, IBA
- mys-4 (Histone acetyltransferase): enables, IBA
- pcaf-1 (histone acetyltransferase): enables, IBA
